Organism: Caenorhabditis elegans
Source: WormEnrichr library Coexpression Predicted GO Cellular Component 2018
Set type: genes predicted for the term from their co-expression with genes already linked to it

Genes (48):
rcor-1 zim-3 rga-3 plk-2 nse-1 dvc-1 mex-6 ntl-2.2 spat-1 pie-1 cpb-3 zim-2 nse-4 vps-39 smc-5 F40F8.11 fsn-1 snpc-1.2 mre-11 such-1 wago-1 act-2 asfl-1 cep-1 cas-2
htp-3 rtel-1 daf-18 cdc-25.1 nxf-2 dsb-2 wee-1.3 pid-1 ztf-8 glp-1 ythc-2 him-3 deps-1 rad-51 rad-54.L smc-6 gld-3 cec-10 msh-2 rnp-8 mex-5 tdc-1 tbc-2

Set: synaptonemal structure (GO:0099086)
